CATUMAXOMAB
Homo sapiens, DGIdb

Targets (4):
- CD3D (CD3 delta subunit of T-cell receptor complex): modulator; ChEMBL, TdgClinicalTrial
- CD3E (CD3 epsilon subunit of T-cell receptor complex): antibody, modulator; ChEMBL, GuideToPharmacology, TdgClinicalTrial
- CD3G (CD3 gamma subunit of T-cell receptor complex): modulator; ChEMBL, TdgClinicalTrial
- EPCAM (epithelial cell adhesion molecule): antibody, modulator; ChEMBL, TALC, TdgClinicalTrial
